microRNA set: GUUGGGG
Species: Mus musculus
Database: miEAA, miRBase Seed family mature

microRNAs (1):
mmu-miR-3094-5p
